Set: hsa-miR-1284
Species: Homo sapiens
Database: Enrichr library TargetScan microRNA 2017
Set type: predicted targets of a microRNA
Resource: http://www.targetscan.org/

Genes (1929):
TP53INP2, CHST3, TMEM268, ZNF655, BOD1L1, SLC60A1, HOXA9, NUFIP2, N4BP2, ATG14, ENKUR, RELCH, HCN4, STX2, AMOT, KIT, DTL, PRMT2IP, NOL7, EXOC5, RBM27, ZNF107, TPD52, TNFRSF21, ARL5B,
KMT2E, NANOS1, NFIB, SSR1, ZWILCH, PDE7A, IBTK, SLITRK3, MAD2L1, SNX14, TRERF1, GRSF1, ZNF519, CDADC1, SUCLG2, CBLN3, B3GALT2, FEM1C, ERG, OSBPL8, LAX1, ZNF382, ENSA, ICA1L, CSDE1,
GCH1, DDHD1, GLIS3, KIF23, PRKCI, ADRA1D, RNF34, THAP12, PEX14, C17orf75, ZNF343, TRAPPC3L, NCAPH, CD48, RBSN, NDEL1, TMEM33, RREB1, STKLD1, APPBP2, MAPKAPK5, RNF144B, TNFRSF9, COG2, ST8SIA4,
SDE2, NRG4, NEK2, ZNF697, COL19A1, UTY, KIAA0040, TMPRSS11D, ERO1A, SMAD3, NCBP3, POLR2K, NUP160, WDHD1, PHACTR4, NCAM1, RASL11B, RNASEH1, CFTR, SOD2, WDR33, RGL1, HABP4, FAM219B, SNX27,
CHMP5, SPOCK3, CXCR4, NXPE3, WIPI2, ZNF799, KIF11, BID, ST8SIA3, RAB3B, UBE2J1, WBP4, MAP2K1, FBRSL1, NPR3, KLF8, STK35, UBE2G1, SLC41A1, GK5, CCNC, ARMC1, ZNF714, ANKRD20A3P, FOXO3,
SNIP1, PHC1, ADPRM, BAG4, VAPB, CNOT6, GDAP1, TASOR, HMGB2, FAM76B, NOLC1, RAB6C, LDLR, CDC14A, PAIP2B, MID1IP1, DENND1B, ASAP2, TMEM255A, MREG, BAG1, PPP1CB, ABHD5, CGN, PHF20L1,
FAXC, ZDHHC3, DVL3, KCNMA1, SLC16A6, RRP15, KBTBD6, HOXB3, NIPBL, TNS3, GPN1, ESRRG, PDE8A, ZNF484, DOK6, NOTCH2, JAK2, ZNF384, RCN2, NSUN4, IL19, FAM107B, USP24, LRPAP1, SRGAP2,
DDX46, CHRDL1, RLIM, MMGT1, PTAR1, FMNL2, ANK1, AICDA, BTG1, CDK1, PLEKHA5, ZBTB6, SOX11, SHANK2, METTL15, KLLN, MED13L, ZNF236, DSC1, NPHP1, SELENOS, KLHL31, TRIM6, CFHR3, UBE2W,
G3BP2, FAM81A, CUL3, TLX2, RTN4, SLC7A2, DCLK3, FNIP1, CHL1, CNGB3, ORC4, RNF141, ZNF280D, SSX2IP, ZNF185, NIP7, EMC1, LUZP2, SRGAP1, STXBP4, MDFIC, SMARCAD1, PCDHB4, LBR, MIMS1,
DNAAF9, DNAJB4, CDIP1, L2HGDH, CSNK2A2, DMRT2, ENPP4, ATP2A2, STARD13, FRMPD4, PLEKHA2, PHF8, MID2, BCAT1, NEDD4L, ITGAV, ZCCHC18, GNG2, SMIM29, PPIA, AOC3, AKT3, COL4A3, SORCS1, SLC4A7,
MET, KCTD16, ERBIN, XIAP, TXK, ERC2, SASH1, JMJD8, UBE3A, LIN7C, WASF2, PRKD3, HAVCR1, MECP2, FZD5, SFMBT1, DLD, POU2F3, ZBTB5, TLE4, SLC1A4, MPIG6B, ZNF37A, ARSB, GIN1,
POC1B-GALNT4, THY1, AGK, ZNF142, ZNF765, PEAK1, KRAS, ASB11, SP7, ACVR2B, URGCP, HSPA13, MTM1, SAYSD1, DBF4, RSBN1, CEP135, ANKRD13C, GTPBP10, VLDLR, SPRED2, RBM41, MACC1, STK38, PACRG,
RNGTT, IQGAP1, IL12B, BTBD10, GNG12, CLYBL, GABRA1, CLEC5A, ASH1L, TMBIM4, VAMP4, MDC1, WIZ, PIGZ, MAPK6, CYSLTR2, TMEM263, TANC2, HS1BP3, ARFGEF2, ASXL2, CCNT2, NR2C2, SIX4, CREB1,
SERTAD2, STPG4, PLCXD2, SEC23IP, GATAD1, YAF2, CACNB2, ZNF526, KIF3A, SGTB, BRD10, ST6GAL1, CHMP3, USF3, TGOLN2, NKX2-8, ACP1, POF1B, ATM, DCX, ARL4C, GLYATL3, POU4F1, SMARCE1, CEP57L1,
SPICE1, TRPC5, POLD3, C4orf46, ITSN1, FMOD, ANKRD20A1, DHRSX, BRWD1, SLC4A4, SLITRK4, XYLB, RASSF3, SENP1, KCNIP2, ARHGEF7, ABCC1, TOR1AIP2, PCP4, SUPT7L, NFE2L2, OSGIN2, NFYB, ALG10B, MRE11,
SPAG9, SLC17A8, ANKRD20A2P, VAMP1, SLC19A2, PPP3CB, RGL2, LY75-CD302, TMEM192, TRMT1L, PLEKHH2, MR1, CDC40, NSMAF, EPS15, TRIM2, FRMD4B, ZNF512, MAB21L2, PTCD3, SLC26A4, CLIC4, PALM2AKAP2, ING3, AGFG1,
CACYBP, SEMA7A, PPTC7, ATP2B1, SCN7A, VCAM1, PAK2, SNTB2, MAB21L4, ANGPTL2, SPRY3, SLC16A14, TMPPE, SLC17A4, GSTCD, NEBL, SULT1E1, DOCK3, ZNF814, MUC20, PMAIP1, C19orf12, THUMPD3, TRPS1, ACER3,
MLLT1, TLK2, LHFPL6, NPAT, PGM2L1, F2R, ARHGAP12, WT1, FOXN2, SMAD9, EGLN1, CEP41, ZNF493, FFAR4, ITPR2, LYNX1, ANO4, SS18L1, ARHGEF12, CDKN2AIP, CD82, KPNA4, SMIM15, NANP, SLC44A5,
PKHD1, GSK3B, ITIH6, ENOSF1, KIF1B, GALNT12, PCDH17, KCNE3, PERP, TLR4, SEMA5A, MAPK14, PCGF5, WDR36, RB1CC1, TSPAN5, ZC3H11A, TBC1D14, MAP1B, TSPAN12, PAPOLB, ETF1, ZNF781, CALM2, EZH1,
CEMIP, GCOM1, TPR, FNDC3B, ZNF805, MS4A14, TENT5A, GLI1, TCEAL4, GRK3, SREK1, PCDH15, POM121L12, IRS1, SLC2A12, SNX31, ERAP1, NUDCD1, ADAM18, C11orf58, SNAP29, KITLG, PARP8, SETX, CPD,
MGA, SYNGR1, ACSL6, RAB6A, SLTM, PLEKHA8, CELF6, SPTSSA, ALG9, MAB21L1, RYBP, KCNQ3, LGSN, ASB4, RRM2, REPS2, FKBP1A, ELF2, PIM3, ATP10D, TMEM245, LRAT, SLC23A1, SP100, TRPM7,
HSP90AB1, C1orf216, DCUN1D4, CRIPT, FOXJ2, PAQR9, OTUD4, FGF12, ZDHHC21, VSIG10, LSM7, BCLAF3, ZFYVE28, ENAH, FXN, NOS3, MRTFB, MOCS1, SLC1A2, DSTYK, NFS1, ATXN1, CFAP300, SPAST, CTSB,
DIP2B, COXFA4, MBNL3, GDF11, DCUN1D3, C6orf62, MRPL30, AADACL2, TMEM196, VPS13B, GTF2F2, TRIM5, HSDL1, GALNT7, IVNS1ABP, PXYLP1, CTDSP2, ARF3, ZFYVE27, STX7, CYBRD1, HTR2C, PATE1, PHB1, ZNF257,
ATRX, SLC11A2, SYBU, CELF2, MAP2K6, FFAR2, OR4C11, SCAMP1, CRY1, FOXRED2, FPR3, ALG13, ROCK1, MMP13, SMARCB1, ZMPSTE24, SCARB2, TMEM68, LRRC8C, RNF170, ADGRF3, PHF6, ARID4A, FAM149B1, RNF150,
BTBD3, MTDH, LCORL, SEC63, RNF39, ZFYVE26, TMEM267, AFF1, OVOL1, VASH1, CCDC71L, UBQLN1, CFLAR, CDC14B, SETBP1, VIT, ADD2, GLCCI1, BTNL9, HNRNPU, GFM1, HEY1, SYNPO2, ZNF436, CD200,
EBF3, MEST, MIA3, ANKS1B, SLCO4C1, AKAP5, CDCA4, HYCC2, CD164, MCM9, EXOSC8, MEAK7, PTCHD1, EPB41L4B, MEF2A, RBM17, DAZ1, SLA, REV3L, ARHGAP39, TTC33, SMARCA5, XRN1, XPR1, MRPL19,
GNAT1, SOCS4, DIO2, PELI1, USP6, NR0B2, WWC1, TXLNB, MS4A2, GET1, CD226, TEDDM1, PAN3, ECT2, CHMP2B, CCDC172, KMT5B, IL15, BDH2, EYS, MID1, FLG2, NDFIP2, EPS8, ISL1,
RTF1, STRBP, LDLRAD3, NDST3, APH1B, TSPAN2, RNASE7, ARPIN-AP3S2, SERBP1, C6orf136, ZKSCAN3, ST6GALNAC3, RNF214, PPM1B, CASD1, FGF2, CCDC93, FBXL17, ACE2, STK26, PRKAA2, AKTIP, HIPK2, JADE2, COX20,
EVC, TANK, KIN, DOP1A, ACOT13, CCDC117, CBLN2, NRN1, STXBP5, TM7SF3, GRM6, TMEM65, ZNF334, RNF103-CHMP3, SORT1, SPCS1, PRKAA1, PKN2, DND1, PTGS1, PHLPP1, LRIT1, RXFP2, EPM2AIP1, ITPRID1,
STK17A, FMN1, MSRA, ZNF678, RBM47, NCOA3, TMEM258, TSC22D1, NBR1, USP12, MTHFD2, ANKRD20A4P, ZNF260, LMO7, CDS2, FOXO1, ATP6AP2, ZNF621, HMGN2, POU4F2, SYT10, PPIP5K2, FUCA2, KCNK10, OXSR1,
METAP1, TLX1NB, ABHD13, SYNJ2BP, TOMM20, NUP133, TTPAL, RPGR, FLRT3, TFRC, FKBP7, VCPKMT, TET2, CCNE2, AIRIM, PUM1, FNDC3A, SLC25A4, SFT2D3, HOXC8, CYB561, GYG2, AUTS2, ZSWIM6, CYTH1,
SEC24D, AP3S1, TAFA1, RORA, ZNF800, BTRC, RBM44, CDH19, PGR, MOB1B, LRR1, SYNDIG1L, MARCHF6, YEATS4, DSG2, RBBP4, CFAP95, CPE, GFOD1, U2SURP, NRXN1, TRPM8, GAD1, LCOR, RNF2,
ZNF197, DNM3, SLC39A6, KCNH8, PPP2R2C, TIAL1, CCNG1, THOC7, SHISA2, ZBTB49, CGNL1, LRP2, PECR, GSE1, NAALADL2, DOCK8, PDXK, TMX2, DDX60L, ZNF281, MTBP, IKZF2, ARID5B, ARTN, TFB1M,
FAM120C, ZFP36L1, LYRM4, BMS1, MATCAP1, RPRD2, WDR31, ABL2, GABPA, AK4, CRLF3, RAPGEF6, ADGRG6, SPG21, KLHL24, A1CF, ESCO1, ERP29, DAZ3, SC5D, ABCA13, IKBKB, GNA13, BICRAL, HACE1,
SELENOK, UBR5, CREB3L2, PRDX6, RPRD1A, APLF, VSX1, PHACTR2, LCLAT1, C1D, RIMKLB, SENP7, TENM1, SPATA13, BAG5, EDEM1, ACBD3, COG5, MAFB, MBD2, ATP7A, CEBPG, IQCE, CYP19A1, NUDCD2,
TSC22D2, CBX1, FAM169A, CCDC7, EXPH5, PURB, RHOBTB3, MTPN, ZBED8L, RFC3, WNT5A, SRSF6, NRK, MPPED2, ARHGAP26, DNAJC3, ABAT, GPR52, TCIM, TAOK1, MARCHF5, NUDT4, PENK, CASTOR3P, RBM18,
KIF21A, CADM2, DLX4, MATR3, CYP3A7, KCNT2, ANKRD17, ATAD2B, SCN4A, MPZL2, LIN52, NAV3, CCDC88C, ABCG2, TCAIM, MBL2, TGFB2, NFASC, PRR12, RIMOC1, CXADR, FGF5, ZNF33B, THAP10, CDK6,
GLT8D2, AFF4, MVB12B, TFCP2L1, ATP11B, KIF13A, TMF1, TAB1, ITGB2, SKP1, IRF6, PRDM12, DCAF12L1, LIN9, CREM, EPOR, VCAN, DNAJB9, SETD7, JAZF1, FCGR1A, ZNRF3, PRDM16, ZFAND5, DDX20,
ATP5MC3, PRR11, HAPLN1, BRWD3, RXRG, SLC16A1, CERS5, SCARF1, PRPS2, HEATR1, PPM1K, HERC3, UBR3, CAMK2G, SLBP, JUP, RBMXL1, ZC3H14, IFT81, CYP4X1, KIF3B, TCEAL1, SLC9A6, DCAF7, GMNC,
SSR3, PRKX, ZNF417, LAMTOR3, GRIN3A, CDC6, AUH, CHD6, LRCH1, TIFA, KATNAL1, PDLIM1, IGF1, SYT2, LRRCC1, CDK19, RAB11FIP2, DMTF1, ATAD2, GPHN, DYNLT3, CAMKV, COLGALT2, GALNT4, PPP1R3C,
MCL1, TMEM185B, GATAD2B, PLRG1, GABRG2, ENTPD1, SKIDA1, ZNF501, TLK1, PPP2R3A, ALS2, ZNF568, STARD7, ZNF148, VMA21, IRF2BPL, HOXA13, LYSMD3, SLC15A2, CLCN3, KCNE4, WIF1, TAB2, FAM76A, ASPM,
MIB1, RAB3IP, ATXN7, SLC39A8, EP300, PTGFR, RCBTB1, SAMD5, KMT2D, SNAI2, EML4, MS4A4A, KCNQ5, LONP2, FGF11, RAB11A, AXIN2, WDR48, TKTL1, IL25, FAIM, SCARA5, PTCHD4, HMGCS1, NNT,
XYLT1, CCDC6, CHMP1B, NR1D2, GADL1, IFT80, HS6ST2, STMN1, STIM2, RMP64, HPCAL1, HMGXB4, KCNJ11, CHD2, TBX18, NAA30, FEZ1, GAS1, CMTM4, RTKN2, VTI1B, SPTLC2, LYPLA1, NFAT5, SLC25A21,
ATG2B, EIF1AX, KRABD5, DAPP1, SUMO1, SEC22C, RUNX2, BLOC1S4, BEND3, SIPA1L2, CERT1, INTS8, NHS, ZNF510, PTPRK, RRAS2, ZNF652, LUZP6, UBE2F, MB21D2, PTCH1, EIF5A2, PCBD2, LARP4, KBTBD2,
CLDN7, C8orf34, DSN1, KLHL6, DEFB125, FAM117A, ERICH1, GOLM2, PRTG, RSL24D1, SSH2, WDR82, SPIN1, PHIP, ARNT, TBC1D5, CDH6, GLRB, GHR, NLK, CENPC, FOXD3, USP46, SPATA18, CRYZ,
SYDE2, NMT1, SLC10A7, SPRED1, ELOVL7, PKP1, GFPT2, EXOC8, PCARE, ELAPOR2, SMAD5, CNKSR3, SHC4, ARNT2, APOOL, AKAP11, SVIL, HOOK1, MRPL42, POFUT1, CAPZA2, RAB33B, CHAMP1, GOLT1B, INTS6,
UBL3, MRPL35, ALDH7A1, DNM1L, SP8, KCNA5, RUFY3, TRAPPC8, TMCC1, EIF3J, BNC2, NSD3, RFXAP, PCF11, PAFAH1B2, HPGD, CFHR4, ITK, KALRN, CDKAL1, HEMGN, C1GALT1C1, CNTNAP2, RTN4IP1, DMP1,
ZRANB1, SCAF11, DCAF12L2, ZXDC, GPAT3, PPP1R16B, DUSP6, FAM219A, FBXO33, GARRE1, DGKE, CSPP1, CBX5, KLF12, NR3C1, PELI2, LRP11, PROSER1, TNRC6C, TSTD2, SOX2, KLK2, UBN2, PRICKLE2, GINS4,
TCF4, RAB27B, VSTM4, TMED7, MAPK1, INO80D, SIRT4, MKRN2, RBBP7, ROBO2, TAF7, LCN10, ZDHHC23, VPS37A, ZNF691, TBC1D8B, SLC66A1LP, MEF2C, NUS1, RASA1, CPSF2, PKNOX1, KRT38, SCAF8, MEIOC,
SRSF3, AGPS, DAZ2, ZFP91, PTP4A1, PRR27, PRR23A, C15orf62, SAR1A, ZNF681, CADM1, EOGT, MAP2K4, FCMR, DAZ4, CBLN4, AASDHPPT, ZIC2, KCNK15, SH3TC2, CBR4, RICTOR, PEX2, BNIP5, ZNF432,
TMX4, YES1, IREB2, CXXC4, ARHGEF39, ZKSCAN1, ZNF443, RNF41, POP1, PHYHIPL, PEX5L, RIMS3, POC1B, MTO1, GPR26, REV1, SSTR2, CCDC25, JAG1, TUBGCP3, UBE2D1, BEAN1, CXorf38, STYX, NAA38,
STOM, PAPOLG, ETV5, TBC1D10A, NAV2, DEDD, ALCAM, CD302, PIK3C2A, ABCA1, WWC2, SLC6A15, HSPA12A, NRIP1, ADAM12, ATP2B2, AP3S2, SPHKAP, EFR3A, ATG12, CTBP2, POLR2M, IAPP, GNAO1, SEC14L2,
ZNF470, TMEM87A, CFAP418, SNHG28, PPARGC1B, CFAP61, LRCH2, MAP2, KCTD11, INPP5E, TMTC3, CBFA2T2, RBM25, CDKL2, PTGR2, RNF14, APBB2, PHF24, UBXN4, FRMD4A, MAST4, ANTXR2, MMAA, DCLRE1B, RASGRF1,
EML1, ADCYAP1R1, BCL9, GBP4, RTN1, FBXO32, FAM174A, PPP2R5C, DCP2, MYLK3, ZNF254, LRRC1, PHAF1, DENND11, PRR5L, BEND2, CD46, SEPTIN2, POLI, SSH1, TBC1D15, COX8C, CUX1, TAOK3, ADCYAP1,
PTPRQ, ARHGAP5, PIGA, EPB41L5, FZD4, SLC25A27, KLF6, PRKAR1A, RIC3, BCAP29, EFNA1, UPF2, MAP3K13, SH3BP4, SMNDC1, PIGC, SDC2, POGLUT3, RAB23, TMEM167A, ABLIM1, MARCHF1, SPOCK1, ACVR1C, FBXO45,
CD96, IQSEC1, SERPINB8, MED14, SLC5A12, CBX7, CEP55, SCD, GCNT4, TAX1BP1, CCNY, PLEKHG7, ZNF264, INSL6, SOX21, C9orf57, RARRES1, IQSEC2, TBCEL, TRIM68, ZNF12, SRSF10, BMP3, CAMLG, MARK3,
HAUS5, USP32, ACSL3, CLIC2, SV2B, HIVEP1, VCL, CD8A, CXCR6, SMU1, PDE4B, VRTN, FOXN3, FYTTD1, CLEC2D, DIP2C, CTSC, TFEC, ADGRF5, ELL2, FMR1, MAP6, MARK1, KAT8, H2BC21,
SDK1, VCPIP1, ZNF81, PCLO, FBXO47, KCNC1, ZBTB44, WEE1, OTUD6B, KDM7A, TMEM144, ZFPM2, KCNA1, GLG1, FAM199X, MIOS, PPDPFL, KCNJ14, LRP8, ESM1, FRMD6, TCAF1, MDM4, VWA3B, SAMD4A,
CEP350, RAB40B, EIF4ENIF1, RIOX2, SLC12A2, SYNCRIP, MAN1A1, LRRC55, ANKRD45, NOM1, RANBP2, MESD, SNRNP48, GDAP2, SNRK, RB1, VNN2, KRT77, AZIN1, PLCXD3, SH3BP2, TMEM201, CLN8, ELAPOR1, ID4,
BCL11B, SLC71A1, RBFOX2, ABTB2, PDK3, RNMT, GRIN2A, CD3G, PGAP1, RAB3GAP2, RAB14, AMHR2, FOXO4, USP9X, PLIN1, TRMT9B, LINC02872, SPCS3, SORBS1, NCALD, LSM14A, ASTN2, ZNF704, ADNP, PSEN2,
CSRNP2, MOB4, ENTPD7, SAR1B, TRIM66, ERMP1, SPDYE1, TRIM23, TES, TGFBR3, RBM12, FKTN, PISD, ONECUT2, ZNF200, TRAPPC6B, CEP104, CRHBP, ST18, MTFR1, CD28, MDGA1, KCTD12, BPGM, TRAF6,
EDN3, STRIP2, ZNF410, CTSS, ATXN7L3B, ZDHHC15, ZNF674, BICD2, COL18A1, ANO6, EIF4E, PPARA, RASSF8, SMOC1, POM121C, SEL1L, ZNF430, IL13RA1, C5orf24, FAM184A, PRRC2B, AURKB, IL6ST, RFK, TOR1B,
SLC36A4, MAGT1, HMGB1, NDUFA10, EIF4A1, LYPD6, FCGR3B, NFIL3, IKZF1, SUB1, GFRA1, NREP, NEDD4, PCDHAC1, PHF14, MGAT4A, ZNF280B, SAP30L, SLC26A7, CAST, MYOT, KIF14, ATXN7L1, AIMP1, SLCO1A2,
LRRC58, ZCCHC2, CSNK1G1, ERLIN2, SKA1, CAND1, SEC22A, IFNGR2, TPBG, ARHGAP29, ENOX1, MARCKS, PDZK1, QKI, UBE2K, NTRK3, SLC2A10, BTBD7, TRA2B, STYK1, SHROOM4, FAM135B, CD109, NEDD1, AHR,
ZNF100, PSD3, NFIA, RNF187, PPFIA2, PPP1R15B, SMC5, ATP5IF1, MYSM1, TLCD2, PRRG1, PEX13, ARHGEF26, SIRPA, UBE2C, DCUN1D5, DHX8, SMYD1, PTGER3, ZNF558, SPRY4, HIPK1, CUL1, ST8SIA1, ETNK1,
CAMTA1, SMC1A, MFAP3, BRD3, FKBP4, TARDBP, DELE1, POM121, RNF40, GABRA2, TP53INP1, TSHZ2, GOSR1, RAB33A, XK, RBM12B, HOMER1, PDCL, SCD5, C10orf55, PATJ, TACC1, IFI44L, ARFIP2, DRC11,
STMP1, ALPK3, PDE1C, INPP5B, LXN, SYTL4, SMG1, VPS13A, ZNF793, RASAL2, ZNF649, CTTNBP2NL, TRIM33, NELFA, DLG2, PTPN14, RAB22A, DBT, NDRG3, CPN2, PRKD1, ZNF596, MRPL44, CD55, PARP9,
SOD1, ZNF587, BLOC1S6, DEPDC1, VPS36, FAM161A, SMAD4, FAM177A1, DENND4A, IRX3, TIAM2, NUP153, SZRD1, RNF121, RBM14, GCSAML, DLGAP2, PCMTD1, M6PR, MACIR, SRP9, ALDH1L2, RAP2A, R3HCC1L, UBASH3B,
VCF2, EHF, CHML, BDNF, ZNF875, CARF, SPOPL, PDE5A, TRAPPC2, SSX5, IYD, GPR137C, XPNPEP3, PRKG2, ADRB2, ARRDC3, UVRAG, CYYR1, LHFPL2, CPNE8, KRT73, WASL, BCL2L15, ZNF791, ANAPC7,
CYB5D1, WDR43, ASAP1, SMIM43, RGMB, UPP2, FAN1, HUNK, DAGLA, CYTH4, RPUSD4, TXLNG, NOTCH3, TBC1D30, ZYG11B, BCAS1, TADA1, FAM234B, STAT6, MRS2, SLC2A1, OXNAD1, SLC17A7, FECH, SCN2B,
ITIH5, CD2AP, NCBP1, MYPN, SPDYE6, ZNF283, SGCD, IPO7, KCNAB1, PPM1A, VAPA, SLC39A10, TMTC1, KLF5, EPB41L2, NAPG, VGLL3, CREBBP, TRIM40, PDE7B, TEX55, RND2, TMED5, SART3, RALA,
CFL2, MTAP, MTMR7, TUBGCP5, ZNF431, ATAD5, TNRC6B, SPDYE5, LAMP3, TSHZ3, ZNF620, REST, TP63, TMEM135, DCAF16, RAB10, ZC3H12C, CEP120, ZNF292, INO80, CDC50B, ZBTB2, UBE2B, KLHL4, ANKRD42,
ZBTB40, TMEM260, GPRASP1, HCFC2, ERCC6L2, CYP20A1, HIF1AN, NASP, ZNF780B, MORC3, ZNF17, NDFIP1, ZNF549, GREM2, FBXO28, DPPA3, CYREN, RASD2, CPSF6, DNAJA4, PRR14L, NECAB1, CYP2U1, LATS2, CAPN7,
CDK13, CFAP57, SMIM7, DNAJC5, FZD3, PDS5B, NUDT16, CD200R1, SENP6, PURA, LDLRAD4, CNOT6L, ADIPOR2, PFKFB2, LMO3, GABRB2, HELZ, MYCBP, OXR1, UACA, ANKRD49, LIN28B, SCEL, DUSP19, PITPNA,
IRF5, ASPNAT, OPALIN, PXDN, TAF1B, COL11A1, HOOK3, SELENOT, DPY19L1, SMIM12, SNAI1, NCEH1, PCSK2, TAFA2, ZSCAN29, ARL6IP5, ZMAT3, ZC3H12B, PRKAB2, CENPN, PRSS35, MCEMP1, OTULINL, MMADHC, MITF,
ZNF648, MTMR6, KIAA1549, HS6ST3, MMS22L, TNFSF15, NTM, EYA4, PCMTD2, ERCC8, CAAP1, AK5, TNFSF8, NODAL, ZNF618, RABL3, MYO5A, DNAJB1, ELMOD2, LRRC8B, MIER3, KIF17, PDE11A, CYP4F3, SECISBP2L,
RCAN2, DLGAP4, DNAJC16, BLOC1S5, HPSE2, RETREG1, EIF3A, AP1S3, NRCAM, ID2, DTWD2, GABRA4, SERTAD4, G6PC2, ABHD4, USP33, S1PR3, SCCPDH, CYBB, GATA6, SUGP2, FBXL5, GFPT1, KHNYN, CPEB2,
MKLN1, CISD2, UNC80, MIEF1
